Organism: Candida albicans SC5314
Source: Candida Genome Database phenotype annotations

Genes whose perturbation gives this phenotype (1):
- RAS1 (Ras family GTPase): null, homozygous diploid, classical genetics PMID:10515923; dominant negative, heterozygous diploid, classical genetics PMID:10515923

Phenotype: chemical compound accumulation: normal (glycogen)
Parent terms: is a chemical compound accumulation: normal
